microRNA set: CCAGGAG
Species: Homo sapiens
Database: miEAA, miRBase Seed family mature

microRNAs (1):
- hsa-miR-665
